# prospore membrane

Organism: Candida albicans SC5314
Source: Gene Ontology annotations
Aspect: cellular component
Evidence codes: IBA biological aspect of ancestor; IEA electronic annotation

The prospore membrane is a double-membraned structure that extends from the cytoplasmic face of the spindle pole bodies to encompass the spindle pole bodies and the four nuclear lobes that are formed during meiosis. It helps isolate the meiotic nuclei from the cytoplasm during spore formation and serves as a foundation for the formation of the spore walls. An example of this component is found in Schizosaccharomyces pombe.

Genes annotated directly (2):
- CAALFM_C604440CA (uncharacterized protein): is active in, IBA
- CAALFM_CR08380CA (uncharacterized protein): is active in, IBA

Genes annotated directly: located in, IEA (15):
CAALFM_C406650WA, CAALFM_C113290WA, MYO5, VPS27, VPS17, CTR2, YPT31, HSE1, CAALFM_C600260WA, SEC14, PGA4, ACT1, SEC2, SEC1, SEC4

Further genes annotated to more specific terms (1):
- SSO2 (syntaxin)

Identifier: GO:0005628
Synonyms: ascospore-type prospore membrane; FSM
Parent terms: is a membrane; part of ascospore-type prospore
Child terms with annotated genes: prospore membrane leading edge (1); prospore membrane spindle pole body attachment site (1)
